dorsal triple row
Drosophila melanogaster, FlyBase phenotype annotations (phenotypic class, or the anatomical structure affected)

Genes whose perturbation gives this phenotype (4):
- Psc (Posterior sex combs): Psc<hs.PS> PMID:8313990
- sca (scabrous): sca<BP2> (ectopic) PMID:14627723
- Su(z)2 (Suppressor of zeste 2): Su(z)2<hs.PS> PMID:8313990
- ed (echinoid): ed<4.12> (ectopic) PMID:14627723
